WT1 (WT1 transcription factor)
Homo sapiens, TransmiR v3, ChIP-seq

Level 1: binding at a predicted promoter (69):
hsa-mir-10396b hsa-mir-10401 hsa-mir-107 hsa-mir-10a hsa-mir-1184-1 hsa-mir-12121 hsa-mir-12135 hsa-mir-12136 hsa-mir-1231 hsa-mir-124-3 hsa-mir-1244-4 hsa-mir-205 hsa-mir-23a hsa-mir-24-2 hsa-mir-27a hsa-mir-30a hsa-mir-3124 hsa-mir-3132 hsa-mir-3137 hsa-mir-3156-3 hsa-mir-3183 hsa-mir-3185 hsa-mir-3188 hsa-mir-345 hsa-mir-3648-1
hsa-mir-3910-1 hsa-mir-3919 hsa-mir-3978 hsa-mir-4451 hsa-mir-4472-2 hsa-mir-4530 hsa-mir-466 hsa-mir-4672 hsa-mir-4683 hsa-mir-4688 hsa-mir-4716 hsa-mir-4726 hsa-mir-4734 hsa-mir-4740 hsa-mir-4781 hsa-mir-4794 hsa-mir-4799 hsa-mir-4802 hsa-mir-5087 hsa-mir-5191 hsa-mir-548f-2 hsa-mir-548v hsa-mir-557 hsa-mir-5705 hsa-mir-583
hsa-mir-605 hsa-mir-6125 hsa-mir-615 hsa-mir-629 hsa-mir-6512 hsa-mir-652 hsa-mir-6717 hsa-mir-6724-1 hsa-mir-6724-2 hsa-mir-6724-3 hsa-mir-6724-4 hsa-mir-6769b hsa-mir-6818 hsa-mir-6860 hsa-mir-6883 hsa-mir-711 hsa-mir-8089 hsa-mir-9-2 hsa-mir-9903

Level 2: binding at a promoter supported by high-throughput data (20):
hsa-let-7e, hsa-mir-125a, hsa-mir-1268b, hsa-mir-1307, hsa-mir-3128, hsa-mir-4485, hsa-mir-488, hsa-mir-5002, hsa-mir-5702, hsa-mir-6083, hsa-mir-609, hsa-mir-614, hsa-mir-6719, hsa-mir-6730, hsa-mir-6766, hsa-mir-6785, hsa-mir-6797, hsa-mir-6832, hsa-mir-6875, hsa-mir-99b
